Organism: Homo sapiens
Source: DSigDB
Evidence: approved drug, PubChem bioassay activity

Targets (2):
- SLC5A1 (solute carrier family 5 member 1): IC50 1.9 uM
- SLC5A2 (solute carrier family 5 member 2): IC50 0.0067 uM

Compound: Canagliflozin
